Organism: Danio rerio
Source: ZFIN single-gene phenotypes, by affected structure or process
Aspect: biological process

Genes whose perturbation gives this phenotype (2):
- g6fl (g6f-like): (disrupted) WT + MO1-g6fl ZDB-PUB-130110-16
- foxj1a (forkhead box J1a): (decreased process quality) WT + MO5-foxj1a + MO6-foxj1a ZDB-PUB-101018-23

Further genes annotated to more specific terms (75):
- apobec2a (apolipoprotein B mRNA editing enzyme catalytic subunit 2a)
- apobec2b (apolipoprotein B mRNA editing enzyme catalytic subunit 2b)
- ascl1a (achaete-scute family bHLH transcription factor 1a)
- bambia (BMP and activin membrane bound inhibitor a)
- dcbld2 (discoidin, CUB and LCCL domain containing 2)
- esama (endothelial cell adhesion molecule a)
- f7 (coagulation factor VII)
- f8 (coagulation factor VIII, procoagulant component)
- gp1ba (glycoprotein Ib platelet subunit alpha)
- hpn (hepsin)
- ikbkb (inhibitor of nuclear factor kappa B kinase subunit beta)
- itga2b (integrin subunit alpha 2b)
- lrrc32 (leucine rich repeat containing 32)
- nfe2 (nuclear factor, erythroid 2)
- prkcaa (protein kinase C, alpha, a)
- prkcbb (protein kinase C, beta b)
- unm_t30854
- unm_t30855
- unm_t30856
- unm_t30857
- unm_t30858
- unm_t30860
- unm_t30861
- unm_t30862
- unm_t30863
- unm_t30891
- unm_t30892
- unm_t30893
- unm_t30895
- unm_t30914
- unm_t30915
- unm_t30916
- unm_t30917
- unm_t30918
- unm_t30919
- unm_t30922
- unm_t30923
- unm_t30924
- unm_t30925
- unm_t30926
- unm_t30929
- unm_t30930
- unm_t30931
- unm_t30932
- unm_t30933
- unm_t31000
- unm_t31001
- unm_t31006
- unm_t31079
- unm_t31080
- unm_t31082
- unm_t31084
- unm_t31085
- unm_t31119
- unm_t31159
- unm_t31160
- unm_t31161
- unm_t31185
- unm_t31186
- unm_t31284
- unm_t31285
- unm_t31327
- unm_t31412
- unm_t31437
- unm_t31438
- unm_t31439
- unm_t31440
- unm_t31483
- unm_t31484
- unm_t31485
- unm_t31486
- unm_t31487
- unm_t31488
- unm_t31489
- vim (vimentin)

Phenotype: response to wounding
Any process that results in a change in state or activity of a cell or an organism (in terms of movement, secretion, enzyme production, gene expression, etc.) as a result of a stimulus indicating damage to the organism.
Identifier: GO:0009611
Synonyms: physiological response to wounding
Parent terms: is a response to stress
Child terms with annotated genes: wound healing (73); response to axon injury (3)
